# NADH dehydrogenase (quinone) (non-electrogenic) activity

Organism: Bos taurus
Source: Gene Ontology annotations
Aspect: molecular function
Evidence codes: IBA biological aspect of ancestor; IEA electronic annotation

Catalysis of the reaction: NADH + H+ + a quinone = NAD+ + a quinol.

Genes annotated directly (3):
- AIFM2 (AIF family member 2): enables, IEA
- NQO1 (NAD(P)H quinone dehydrogenase 1): enables, IEA
- RTN4IP1 (reticulon 4 interacting protein 1): enables, IBA; IEA

Identifier: GO:0050136
Parent terms: is a NADH dehydrogenase activity; is a NAD(P)H dehydrogenase (quinone) activity
